miR-141-3p/200a-3p (seed AACACUG)
Homo sapiens, TargetScanHuman 8.0

Members: hsa-miR-141-3p UAACACUGUCUGGUAAAGAUGG; hsa-miR-200a-3p UAACACUGUCUGGUAACGAUGU

Method: default predictions from seed matches in 3' UTRs; a lower score predicts stronger repression

Cumulative weighted context++ score -0.4 or lower (73):
- RNF145 (ring finger protein 145)
- LPAR3 (lysophosphatidic acid receptor 3)
- GSG1 (germ cell associated 1)
- SLC18A2 (solute carrier family 18 member A2)
- EPN1 (epsin 1)
- DEK (DEK proto-oncogene)
- BRI3BP (BRI3 binding protein)
- SLC20A1 (solute carrier family 20 member 1)
- CCDC6 (coiled-coil domain containing 6)
- SCHIP1 (schwannomin interacting protein 1)
- UGT1A7 (UDP glucuronosyltransferase family 1 member A7)
- STX2 (syntaxin 2)
- UGT1A4 (UDP glucuronosyltransferase family 1 member A4)
- ZFR (zinc finger RNA binding protein)
- TGFB2 (transforming growth factor beta 2)
- NME1 (NME/NM23 nucleoside diphosphate kinase 1)
- YY1 (YY1 transcription factor)
- LMO3 (LIM domain only 3)
- FUS (FUS DNA/RNA binding protein)
- TTR (transthyretin)
- PGRMC2 (progesterone receptor membrane component 2)
- BRMS1L (BRMS1 like transcriptional repressor)
- SCD5 (stearoyl-CoA desaturase 5)
- HMG20A (high mobility group 20A)
- UGT1A10 (UDP glucuronosyltransferase family 1 member A10)
- MARCHF7 (membrane associated ring-CH-type finger 7)
- TMEM170B (transmembrane protein 170B)
- MAGED4B (MAGE family member D4B)
- ZCCHC24 (zinc finger CCHC-type containing 24)
- KLF12 (KLF transcription factor 12)
- KLHDC2 (kelch domain containing 2)
- ZNF385D (zinc finger protein 385D)
- C1orf21 (chromosome 1 open reading frame 21)
- YWHAG (tyrosine 3-monooxygenase/tryptophan 5-monooxygenase activation protein gamma)
- ZEB1 (zinc finger E-box binding homeobox 1)
- STAT4 (signal transducer and activator of transcription 4)
- UGT1A1 (UDP glucuronosyltransferase family 1 member A1)
- MAGED4 (MAGE family member D4)
- RALGPS2 (Ral GEF with PH domain and SH3 binding motif 2)
- IGSF6 (immunoglobulin superfamily member 6)
- UGT1A8 (UDP glucuronosyltransferase family 1 member A8)
- IQCJ-SCHIP1 (IQCJ-SCHIP1 readthrough)
- UGT1A9 (UDP glucuronosyltransferase family 1 member A9)
- SLC35C1 (solute carrier family 35 member C1)
- P2RY1 (purinergic receptor P2Y1)
- YAF2 (YY1 associated factor 2)
- EDEM1 (ER degradation enhancing alpha-mannosidase like protein 1)
- DR1 (down-regulator of transcription 1)
- ZEB2 (zinc finger E-box binding homeobox 2)
- CDK8 (cyclin dependent kinase 8)
- ELMOD1 (ELMO domain containing 1)
- ACOT7 (acyl-CoA thioesterase 7)
- MSANTD4 (Myb/SANT DNA binding domain containing 4 with coiled-coils)
- UGT1A5 (UDP glucuronosyltransferase family 1 member A5)
- PPM1E (protein phosphatase, Mg2+/Mn2+ dependent 1E)
- HECTD1 (HECT domain E3 ubiquitin protein ligase 1)
- LHX1 (LIM homeobox 1)
- EPHA7 (EPH receptor A7)
- DMWD (DM1 locus, WD repeat containing)
- UGT1A3 (UDP glucuronosyltransferase family 1 member A3)
- UGT1A6 (UDP glucuronosyltransferase family 1 member A6)
- ZNHIT3 (zinc finger HIT-type containing 3)
- RANBP6 (RAN binding protein 6)
- SOBP (sine oculis binding protein homolog)
- WTAP (WT1 associated protein)
- IPO5 (importin 5)
- MINDY3 (MINDY lysine 48 deubiquitinase 3)
- RFX7 (regulatory factor X7)
- TADA1 (transcriptional adaptor 1)
- ELAVL2 (ELAV like RNA binding protein 2)
- PHYHIPL (phytanoyl-CoA 2-hydroxylase interacting protein like)
- ANP32E (acidic nuclear phosphoprotein 32 family member E)
- PRKACB (protein kinase cAMP-activated catalytic subunit beta)

Score from -0.4 to -0.2 (266):
RWDD4, SLC6A9, DDX5, MAP2K7, KCTD20, IRS2, TMED9, WAPL, RNF185, OLIG3, TSHZ3, KEAP1, DNAJC13, C18orf21, SRM, CRMP1, PPT2, CRIP2, SOX17, GPC2, TRHDE, RNF11, DOCK4, ACO1, ATP8A1,
NRIP3, ZNF281, LYSMD3, HMGCS1, FHIP2A, GNA13, FNBP1L, ANKFY1, CDC14A, C6orf120, SDC2, SOCS5, CIAO1, GPR137C, CTNND2, HDIP1, LPGAT1, PLEKHA8, DUSP3, SLC17A6, ENPP5, ARHGEF18, PANK3, SYT6, UBE3A,
TNRC6B, TTLL7, MN1, ZBTB34, FBXW2, ELK3, BCAP29, CFL2, ULK2, TFAP2C, SLC25A3, AGFG2, IKZF2, MYT1L, RP5-1052I5.2, KIAA0408, RAP2C, DCTN6, HS2ST1, MAP2K4, GAB1, TFAP2A, LDLRAD4, ALG2, LMBR1,
NUP98, TCF12, DZIP1, FBXL2, ST3GAL3, HCN1, STAT5A, GMPS, GLRX, ZMPSTE24, ERG, B3GNT5, SPAG9, ABHD18, PCGF3, PPM1L, SLC39A9, DSTYK, TMEM216, MAP7D1, AKIRIN1, PAQR9, LUZP6, TNKS2, REEP3,
DCP2, SYT4, EXOC7, CREBRF, RAB5A, MNX1, FOXA1, RBM7, ERC2, CDK13, THRB, SREK1IP1, GPR12, TMEM70, MBNL1, SNX18, FOXC1, FAM220A, DLC1, FAM91A1, SPRYD3, TCERG1, BAHD1, STAG1, TRIM23,
E2F3, ZCCHC3, GPR6, CDC42EP3, RHEB, TP53INP1, ZNF618, CHP1, KCNJ2, TTBK2, FAM184B, SLC30A1, MTPN, HOXA11, TENM3, RYBP, GPRC5C, HIPK3, TMEM192, H2AZ1, BHLHE40, RAB38, YPEL5, GRB2, CCNE2,
CALCR, HNRNPF, RARB, NCOA2, PHB2, ADRB1, RBM33, APBB2, STXBP5, UBASH3B, CHD2, ELMOD2, PEG3, PLAG1, LAMTOR3, SRC, HCAR2, FKBP5, CFAP97, VSIG8, ZBTB16, ST3GAL5, ZFAND5, TFRC, CCDC80,
PRELID3B, EPGN, URGCP, SIK1, TSPAN4, TLCD4, EPHA2, TMEM135, CLOCK, MBNL3, PEX5, SIRAL1, SLC6A5, PLCL1, QSER1, PRKCE, LYPLA1, FOXA2, SIRT1, GATA6, CSF3, LUC7L3, DAPK1, HSPA13, PLEK,
EXOC5, STRN, MYBL1, B3GNT2, ABL2, HCAR3, MYH10, CDK6, ATXN7L1, NUDCD1, BRD3, MAPK6, MMP16, KHDRBS3, MBTPS2, SIAH1, YTHDF2, NDNF, NDFIP2, SRSF10, OSBPL11, HGF, CCND2, PIGW, SLC71A1,
LYPD6, SFPQ, STX16, KIF17, CRLF3, SPDL1, TSC1, EVI5L, NR6A1, NRP1, ARL4A, KDM3A, PCNX4, NIPAL3, PTP4A1, NAP1L4, SAXO6, CCNL2, ATF5, FAM168B, PTPRG, TNFAIP3, ATXN1, PTEN, FOXJ3,
UBE2G1, CEP43, SLC35D1, MYRIP, PITX2, STIMATE, C21orf91, CBL, RBM20, HOXC13, KLHDC10, GNPTG, GNAI1, PFKM, CDC25B, KHDRBS2

Score weaker than -0.2, or not scored (565):
PCM1, UBE2Z, PLAGL2, TMEM130, EIF4EBP2, ANO6, KIF1C, IGF2, RAD23B, SLAIN2, BACE1, JMJD1C, DUSP7, CNP, FRMD6, GPD1, RASA2, RASSF8, CSNK2A1, SNAP25, BRD4, NFYB, ZBTB20, SPOPL, VWC2L,
CEP170, OSBPL1A, ZBTB18, TOM1L2, CDON, HYCC2, RAPGEF2, SFXN1, IGF2BP2, GCNT2, IGF1R, DAB1, AFF1, EPCIP, PLCB4, VCAN, NR3C1, TENT2, ATP8A2, RANBP9, NPAS3, TAPT1, MYO5A, MACO1, SEMA6A,
RGS7BP, FAM8A1, QKI, CBX5, USP9X, AGFG1, CGGBP1, CYP26B1, DNAH17, PAQR5, FOXP2, ZNF704, MED20, FZD4, ARK2N, GPR174, RTN4RL1, SNAP91, RNF38, NFIA, IFNAR1, CDV3, CALU, POLR3A, MDGA1,
OGFRL1, TNS3, MTCL3, SP4, NPC1, RHOBTB1, GPR63, WIPF1, AGPS, COG8, JAG1, ESRRG, RGS17, NUFIP2, TNPO1, PPP2R2B, CAMSAP2, AKAP11, ATRN, CSNK1A1, ADD3, KRT222, RBM24, GTPBP8, TMEM237,
SON, MPRIP, MARK1, DLG3, MSH6, PCDH8, ITPRIPL2, PROSER2, KMT2C, ZNRF2, ONECUT1, ATF6, TAB2, CHRDL1, TAF12, PLXNC1, GCNT4, ATP1B1, MED13L, FNIP2, SPATS2, ELF2, EGR2, KMT2A, MARCHF6,
CELF1, RIMS1, VAMP4, ZDHHC7, GNL1, TM9SF4, EIF5, CD47, ESCO1, OLFM1, NCKAP5, CUL4B, KIAA1958, STX7, CELF6, PGRMC1, UACA, C1orf35, PGM2L1, ZNF629, GEMIN5, SPPL2A, YTHDC1, MACF1, PTCH1,
FOXP1, PDHB, LRRC1, VRK1, LGALSL, LENG8, GPAT4, CCNT2, GRIN3A, PAN2, SHISA5, PLEKHB1, NEK6, LONRF2, SEC11A, TANC2, KPNA4, ZNF207, PRKAR1A, ELL2, GAD2, RCOR3, GIGYF1, BNC2, NAA50,
DPYSL3, NCAM1, YAP1, CACNA1E, TCF4, STK35, KIF3A, SLC38A9, MTSS1, TNRC6C, HNRNPAB, NRP2, PPP2R5E, H1-0, TET1, PRICKLE1, MAPK1, G3BP2, MICAL2, LRATD2, RTL9, XKR7, IGF2BP1, ZNF609, GPC6,
WDR43, TNPO3, OGT, SLC23A2, AMOTL1, FOXJ1, PPP1R15B, LSAMP, BEND4, PTPRD, ATP6V1C2, STXBP1, LPIN2, CADM1, PLXDC1, SFT2D2, CERS6, PPP1R3G, HARBI1, FOXN3, BAZ2B, SORBS2, NABP1, SREK1, PAPPA,
RBMS1, MEGF9, OXSR1, KPNA3, ZBTB46, RPH3AL, PLCXD3, PDF, DIP2B, MTCL1, SIX1, SUV39H2, SERPINC1, HIC2, CLIP2, CDC25A, CSNK1G3, CRACD, ATG7, BEND3, DONSON, ANKLE2, IGDCC4, GPM6B, SUPT6H,
PAPOLG, FAM168A, IRF2BPL, CCDC85C, ZNF592, B3GALT1, GPR137B, MBD5, PDS5B, TIAL1, SPOCK2, RALGPS1, TTYH2, RNF44, DCX, SNRK, C1GALT1, DYRK2, PSMF1, PALM2AKAP2, ZNF644, SLC38A2, MAGI2, EVX2, CPD,
ZNF660, SOCS7, POU3F3, VPS26B, CDS2, KLF6, TXLNG, EMSY, ELAVL4, TRMU, LRRC8A, ANK2, LPP, SOX6, WDR31, TENT5C, CADM2, DHX40, CDC42BPB, NXPH1, PAX3, NPTX1, ENAH, WDR81, ABCE1,
ZNF638, CACNA1I, BRWD1, DSEL, SESN2, MIER3, HECW1, VPS13B, NIPBL, IDE, MSL1, TTPAL, SMC5, NUCKS1, FSD1L, MOB3B, APPBP2, ITSN1, PDCD4, PRKD1, SMARCE1, FLI1, MEIS2, GPHN, DNAAF9,
TRAM2, PXK, IRAK1BP1, ZNF516, RAB10, RSPO3, KCTD12, IFFO2, METTL9, FAXC, PPP3R1, CTBP2, RHPN2, ZNF804B, SLC1A1, KAT6B, SCAF8, RAG1, PRELID2, TLN2, THSD7A, NUMBL, PLXNA3, SRCAP, CLCN5,
TTC28, PPP4R2, SIM2, GPR75, DIS3, PSMD11, OTUD3, NAA60, CBX1, HNRNPR, SYNCRIP, PEAK1, SHROOM4, NRCAM, MGAT5, KCNC2, MVB12B, KLF3, DMXL1, BACH2, NRXN1, TNS1, SCEL, TMEM129, DUSP1,
MYO9A, PHLPP2, PPP2CA, ATP2A2, RNF115, TIAM1, CPEB4, SIDT2, GJC1, CASTOR2, MAP4K4, UBA6, RAD54L2, CHKA, CORO1C, NAP1L1, CNOT2, ATF7IP, RNFT1, ASXL1, TET3, ARL5A, NEXMIF, ZNF436, SERINC1,
MBOAT2, ZKSCAN1, CANX, SUGT1, S100PBP, LRP1B, NR2C2, MTF2, POU4F1, FBRS, ATAD2B, CACNA2D1, APOH, ETNK1, TCF23, CNTN1, SIPA1L2, AMPD2, PDZD2, WDR26, MOCS2, SAMD8, MARCHF1, SLC5A3, RFX1,
SNX27, SLC29A2, SLC16A7, WDFY3, SAR1A, SEC24A, SLC14A1, GSKIP, CXADR, DCUN1D3, MTA3, SPRY4, DYNLL2, MAP3K2, GLCCI1, GRIN2D, CFAP44, MTMR12, CDK17, USP53, CLASP2, FNDC3B, STAT5B, HIPK2, WNT5A,
SCN9A, DRD2, ADGRL2, SMG7, TNKS, GRHL2, RUNX1, PITPNB, PBX1, UNC5C, TRAPPC8, RAB30, CUL3, CDC42, ARHGAP24, HIPK1, RP11-343C2.12, ASXL3, MNAT1, PSEN1, XIAP, TRIM13, MEMO1, HLF, FRMD4A,
GMEB1, FLJ20373, MPPED2, TCF21, BCL2L13, ANKRD50, GATA3, FBRSL1, RRP15, CXXC4, ARID5B, BAP1, NFASC, FBXL20, ATXN7, UBE2V2, ANKRD44, KATNAL1, HAUS3, HOXB5, MCOLN3, PHLPP1, PLXNA4, NECAB1, NCAN,
MATR3, POU3F2, LMLN, GNG7, CDH10, RBM47, PHF21A, OSBPL6, ATP6V1B2, CAMSAP1, PRDM10, HTR2A, KIAA1549L, MAPRE2, GREB1L, BMAL1, SOX5, MIB1, MBTD1, ARFGEF2, MIER1, PPP2R2A, PDXP, ACVR2A, PTCHD3,
FGF13, SEPTIN8, THOC2, MFN1, SOX11, SETD9, ATP6V1A, RORA, CEP15, GOLM1, TNIK, HMGB1, ZNF641, NSD3, APOLD1, HNMT, PAPLN, GDF6, CHD9, DOLPP1, NCOA3, FBXL19, METTL24, SCN7A, TNR,
EGLN1, BBX, NXPH2, ARHGAP23, IDS, KDM2B, SEPTIN7, TREH, HDAC4, PLEKHA7, WWTR1, SYNPO2, MMP24, SKIC3, LHX6
